Gene list: PMC9712627-supp Gr.276409.121 Supplemental Table S8.xlsx-Microglia Gene sets-UP IN BLOOD DERIVED MICROGLIA
Species: Homo sapiens
Database: Enrichr library Rummagene signatures
Study: PMC9712627
Set type: gene sets mined from supplementary tables of open-access papers
Resource: https://rummagene.com/

Labelled up (157):
ADAMTSL4, ALPK1, ANXA11, AOAH, AP2A2, APH1B, ARG2, ARHGAP15, ATP8B4, BEX4, BHLHE40, CARD11, CCDC125, CCL22, CCR1, CD300C, CD40, CD74, CD93, CDK2AP2, CIB1, CIITA, CLEC4A, CLEC9A, COQ10B,
CREM, CSF2RB, CTDSP1, CWC25, CXCL16, CXCR4, CYBB, CYP27A1, CYRIA, CYTH1, CYTIP, DCK, DEPTOR, DNASE1L1, DOK3, DSE, EMB, ESYT1, EVI2B, FAS, FEM1C, FGR, FOSL2, FPR2, FPR3,
FXYD5, GAB3, GPR132, GPR65, GSN, GYPC, HLA-DMB, HLA-DQA1, HLA-DQA2, HLA-DRB1, HLA-DRB3, HLA-DRB4, HLA-DRB5, HPCAL1, IFITM2, IFITM3, IL10, IL1RN, IQGAP1, IRS2, ISY1, ISY1-RAB43, ITGA4, JAK2, KLRD1,
KYNU, LRRC8C, LYZ, MALT1, MAP4K1, MAPKAPK3, MEFV, METRNL, MNDA, MRTFA, MS4A6A, MS4A6E, MS4A7, MTHFR, MTSS1, MXD1, MYOF, NCOA7, NET1, NFIL3, NFKBIE, NR4A2, NR4A3, NUP98, OSBPL3,
PDE4B, PDE8A, PDGFC, PILRB, PIM1, PLA2G7, PLAC8, PLBD1, PLEKHM1, PLTP, PLXND1, PMAIP1, PMVK, PRDM1, PRKCH, PTPN7, PYHIN1, RASGRP4, RBMS1, RELL1, RGS1, RGS18, RIN3, RUNX2, S100A11,
SAMHD1, SELL, SERPINB9, SH3BGRL, SIK1, SIRPB1, SIRPG, SLC66A2, SLC66A3, SPINT2, SPTY2D1, ST3GAL1, ST8SIA4, STK17B, STOM, SYNGR2, SYTL3, TEP1, TFEC, TGFBI, THBD, TINF2, TIPARP, TLR5, TMEM123,
TNFAIP2, TNFSF13, TREM1, UNC119, VOPP1, VPS37B, ZC3H12D
